Gene set: 14737112-Table1
Species: Homo sapiens
Database: Harmonizome dataset GeneSigDB Published Gene Signatures
Study: PMID:14737112
Link: http://genesigdb.org/genesigdb/signaturedetail.jsp?signatureId=14737112-Table1
Set type: PubMedID
Association: gene-PubMedID associations by PubMedID of publication reporting gene signature
Measurement: association by data aggregation

Genes (29):
- APBB2 (amyloid beta precursor protein binding family B member 2)
- ASS1 (argininosuccinate synthase 1)
- BLVRB (biliverdin reductase B)
- CAV1 (caveolin 1)
- CAV2 (caveolin 2)
- CEACAM7 (CEA cell adhesion molecule 7)
- CPE (carboxypeptidase E)
- DHRS2 (dehydrogenase/reductase 2)
- DPP7 (dipeptidyl peptidase 7)
- GABBR2 (gamma-aminobutyric acid type B receptor subunit 2)
- HMGA1 (high mobility group AT-hook 1)
- INSIG1 (insulin induced gene 1)
- ITPRID2 (ITPR interacting domain containing 2)
- KAT6B (lysine acetyltransferase 6B)
- KITLG (KIT ligand)
- MEF2A (myocyte enhancer factor 2A)
- N4BP3 (NEDD4 binding protein 3)
- PDE8A (phosphodiesterase 8A)
- PMEPA1 (prostate transmembrane protein, androgen induced 1)
- RPLP2 (ribosomal protein lateral stalk subunit P2)
- S100A9 (S100 calcium binding protein A9)
- SEPTIN10 (septin 10)
- SGCE (sarcoglycan epsilon)
- SLC7A5 (solute carrier family 7 member 5)
- STOM (stomatin)
- TFPI (tissue factor pathway inhibitor)
- TGFB2 (transforming growth factor beta 2)
- TSKU (tsukushi, small leucine rich proteoglycan)
- TYRP1 (tyrosinase related protein 1)
